Organism: Homo sapiens
Source: Enrichr library Rummagene transcription factors
Set type: gene sets mined from supplementary tables of open-access papers
Resource: https://rummagene.com/

Genes (94):
A2M, ACTC1, ACTN4, AHSG, ALDOA, ANXA2, ANXA2P2, ANXA6, APOA1, ATP5F1B, CACYBP, CALR, CAP1, CAPG, CAPZA1, CCT6A, CCT7, CCT8, CLIC1, EIF4A1, ENO1, FAH, GAPDH, GSTO1, H1-2,
H1-4, H2AC4, H2AC8, H2BC13, HAT1, HMGB1, HNRNPK, HSP90AA1, HSP90AA4P, HSP90B1, HSP90B2P, HSPA5, HSPA9, HSPB1, HSPD1, HSPE1, MDH2, MSN, MTPN, NACA, NME1-NME2, NME2, NME2P1, NUCLEOLIN, P4HB,
PCBP1, PDIA6, PGAM1, PGAM4, PGD, PKM, PPIB, PRDX6, PSMD3, RPL13A, RPL14, RPL23, RPL27, RPL28, RPL34, RPL36, RPL4, RPL5, RPS26, RPS26P11, RPS28, RPS3A, S100A4, SET, SETSIP,
SLC25A5, SNRPE, SRM, STMN1, SUB1, SYNCRIP, TAGLN2, TALDO1, TF, TKT, TMSB4X, TPI1, TUBA1B, TUBA4A, TUBB, TUBB4B, TXN, VCP, YWHAE

Set: PMC6428271-pone.0213813.s007.xlsx-LPS Significant PPIs-node1 IRF6
Study: PMC6428271
